Organism: Arabidopsis thaliana
Source: Gene Ontology annotations
Aspect: biological process
Evidence codes: IMP mutant phenotype

Genes annotated directly (3):
- CCA1 (circadian clock associated 1): acts upstream of or within, IMP PMID:21499259
- LHY (Homeodomain-like superfamily protein): acts upstream of or within, IMP PMID:21499259
- CCR2: involved in, IMP PMID:9238008

GO term: negative regulation of circadian rhythm
Any process that stops, prevents, or reduces the frequency, rate or extent of a circadian rhythm behavior.
Identifier: GO:0042754
Synonyms: down regulation of circadian rhythm; down-regulation of circadian rhythm; downregulation of circadian rhythm
Parent terms: is a regulation of circadian rhythm; is a negative regulation of biological process
Regulates: negatively regulates circadian rhythm
